# Keshan disease

Organism: Homo sapiens
Source: DisGeNET, all sources
Class: Disease or Syndrome

Score below 0.1, mostly text-mined (17):
GPX1 IDH2 PARP1 ACE DIO2 DNMT1 GAPDH HIF1A ICAM1 MAPK1 SCN5A SELENOP STAT3 STK11 TLR2 PPARGC1A FEM1A

UMLS: C0268095
